# butyrate

Organism: Homo sapiens
Source: Harmonizome dataset GeneRIF Biological Term Annotations
Set type: biological term
Association: gene-biological term associations from literature-supported statements describing functions of genes
Measurement: association by literature curation

Genes (70):
PTEN, DAXX, HDAC3, BRF1, FOS, TNFRSF10A, KLF4, CREB1, CXCL5, SLC5A8, JUN, ESR1, PPARA, HSD17B1, IL6, TP53, LEP, TLR4, TNFSF15, SFRP2, MUC2, PTGS2, TERT, SP3, IL6R,
MFSD12, ABCG2, ATF2, SP1, CAMP, NCOR1, ACSM3, XRCC6, NFE2L2, IL32, HIF1A, CDKN1B, PIK3CA, GUSB, HBG1, CFTR, SLC2A1, BCL2L11, NRP1, ZFP36L1, E2F1, PTGS1, TCF3, VEGFA, ACAT2,
ORAI1, SFRP1, FASLG, SST, CXCL8, PYCARD, SLC16A1, CD44, FAS, TNFRSF10B, DAPK1, DAPK2, CTNNB1, MYC, CYP19A1, CDKN1A, STIM1, LY96, HRAS, TNFSF10
